shed
Homo sapiens, Harmonizome dataset GeneRIF Biological Term Annotations

Set type: biological term
Association: gene-biological term associations from literature-supported statements describing functions of genes
Measurement: association by literature curation

Genes (215):
MIR21, DTNBP1, DCD, ESR1, SDC1, CDKN1A, OLFM4, ELF5, BRD7, VEGFA, WNK1, MMP7, CFI, GABBR1, PKD2, SNCG, CFTR, CDCP1, NR1H3, DRD2, TRPC1, MGMT, KRT18, NCOR2, CDT1,
TARDBP, CORIN, L1CAM, ICAM1, TLR4, IL36G, POLM, ACKR3, CR2, WT1, SOD1, MBTD1, MIR224, TRIM21, HDAC6, PPP2CA, KLRK1, HPSE, DMPK, SYK, NGFR, MC1R, LMNA, XRCC5, IKZF1,
TSHR, TGFB1, SIRPA, P2RX7, BIRC5, ADAM33, ADAMTS18, RPS25, ACE2, HGF, RIGI, SMAD7, FBXW8, CXCR4, IGK, TNFRSF1B, PDIA6, STAT6, RASA1, MAPK14, SQSTM1, MMP9, TBC1D24, PEBP1, DEFB103B,
BMP4, CD163, CTSE, ADH1B, MBL2, VIM, MUC1, CDYL, FAS, CRTC1, DDC, SPI1, ACHE, CLTRN, HAMP, GSTM1, HOXD10, NF2, EGF, FCGR3B, FGF2, BECN1, TBX1, ADAM9, COL17A1,
BPIFA1, RB1, ESR2, EZH2, TRPV4, SREBF2, ROBO1, EPCAM, JUN, MT3, LPIN2, FERMT2, ELAVL1, ELANE, NFKB1, ERVW-1, APLP2, GDF3, TGM2, PECAM1, MDM2, SHH, INS, AMELX, KIF11,
ADAM17, TNF, CX3CL1, MMP2, LRIG1, RPGR, SEMA4D, MMP14, LRP1, IL2RA, PCSK7, GLG1, IL21, RARA, BAX, ZBTB16, RIPK2, SNCB, HIF3A, YAP1, SERPING1, REEP1, TP53, ACE, IL1RN,
CX3CR1, PRKN, FGFR3, STX4, ADAM10, HMOX1, RHEB, FRAS1, PRKCA, IFNGR2, TNFRSF1A, GP1BA, TIMP1, GSTT1, SERPINA1, SLC11A1, HIF1A, KDELR1, IGL, PLA1A, VHL, EZHIP, E2F1, PML, PKHD1,
TBX21, JAG1, PRKAR1A, SOX2, SRPK1, GSK3B, KRIT1, PIK3CD, APP, OCRL, MICB, PTHLH, KRT8, LGALS3, CA9, RECQL4, SNCA, HP, TFRC, PLAUR, FURIN, P2RX4, MYH9, C5AR1, TIMP3,
GTF2H5, ERLEC1, PKD1, DYNLL1, FCGR3A, DRAM1, CXCL16, MID1, SIRT1, THBS1, SCAP, VDR, GP5, BSG, DRD4
